# carotid stenosis

Organism: Rattus norvegicus
Source: Rat Genome Database disease ontology annotations
Evidence codes: IDA direct assay; IEP expression pattern; IMP mutant phenotype; ISO sequence orthology

Narrowing or stricture of any part of the CAROTID ARTERIES, most often due to atherosclerotic plaque formation. Ulcerations may form in atherosclerotic plaques and induce THROMBUS formation. Platelet or cholesterol emboli may arise from stenotic carotid lesions and induce a TRANSIENT ISCHEMIC ATTACK; CEREBROVASCULAR ACCIDENT; or temporary blindness (AMAUROSIS FUGAX). (From Adams et al., Principles of Neurology, 6th ed, pp 822-3)

Genes annotated directly (28):
- Apoe (apolipoprotein E): ISO from CTD PMID:17243563
- Clec11a (C-type lectin domain containing 11A): ISO from CTD PMID:26564003
- Cnp (2',3'-cyclic nucleotide 3' phosphodiesterase): IDA PMID:17936728
- Cxcl9 (C-X-C motif chemokine ligand 9): ISO from CTD PMID:26564003
- F2 (coagulation factor II, thrombin): ISO PMID:15748240
- Fabp2 (fatty acid binding protein 2): ISO PMID:16013194
- Faslg (Fas ligand): ISO PMID:14739407
- Gpx1 (glutathione peroxidase 1): ISO PMID:23426106
- Il4 (interleukin 4): treatment, IEP PMID:20498142
- Itgb3 (integrin subunit beta 3): ISO PMID:15007005
- Mfn2 (mitofusin 2): treatment, IMP PMID:15322553
- Mmp1 (matrix metallopeptidase 1): ISO PMID:12364729
- Mmp14 (matrix metallopeptidase 14): ISO PMID:16147977
- Mmp2 (matrix metallopeptidase 2): ISO PMID:16147977
- Mmp3 (matrix metallopeptidase 3): ISO PMID:12364729
- Mt2 (metallothionein 2): ISO PMID:17622311
- Mthfr (methylenetetrahydrofolate reductase): ISO PMID:15748240
- Nr1h3 (nuclear receptor subfamily 1, group H, member 3): ISO PMID:16311343
- Pkd2 (polycystin 2, transient receptor potential cation channel): ISO from ClinVar PMID:25741868
- Pla2g7 (phospholipase A2 group VII): severity, ISO PMID:22075154
- Plekho2 (pleckstrin homology domain containing O2): ISO from ClinVar PMID:25741868
- Procr (protein C receptor): IEP PMID:21903947
- Ptgis (prostaglandin I2 synthase): ISO PMID:28704403
- Spp1 (secreted phosphoprotein 1): ISO from CTD PMID:26564003
- Tlr2 (toll-like receptor 2): treatment, IDA PMID:22167462
- Tlr4 (toll-like receptor 4): treatment, IDA PMID:22167462
- Tnfrsf11b (TNF receptor superfamily member 11B): ISO from CTD PMID:26564003
- Vcam1 (vascular cell adhesion molecule 1): IMP PMID:19958991

Shown not to apply (1):
- Il10 (interleukin 10): no association, ISO PMID:16804000

Further genes annotated to more specific terms (17):
Agxt2, Kmt2d, Hrg, Sirt1, Hspa1b, Fgf21, Ccn1, Fto, Ifnb1, Hspa1a, Rbp4, Itln1, Glul, Mmp9, Gpx3, Phactr1, Pcsk5

Identifier: DOID:13001
Synonyms: Carotid Artery Narrowing; Carotid Artery Narrowings; Carotid Artery Plaque; Carotid Artery Plaques; Carotid Artery Stenoses; Carotid Artery Stenosis
Parent terms: is a carotid artery disease; is a Arterial Occlusive Diseases
Child terms with annotated genes: Carotid Atherosclerosis (18)
